Organism: Homo sapiens
Source: miEAA, miRTarBase mature

microRNAs (7):
- hsa-miR-1976
- hsa-miR-2355-5p
- hsa-miR-4279
- hsa-miR-4722-3p
- hsa-miR-4775
- hsa-miR-6727-3p
- hsa-miR-6747-3p

microRNA set: OGFOD3
